# SLC38A2

Organism: Homo sapiens
Source: Harmonizome dataset Pathway Commons Protein-Protein Interactions
Set type: interacting protein
Association: protein-protein associations from low-throughput or high-throughput protein-protein interaction data
Measurement: association by data aggregation

solute carrier family 38, member 2.  (NCBI Entrez Gene Database, 54407)

Genes (20):
GRIN1, COX5A, DLG4, APP, UBC, CAMK2D, GRIN2A, NEFL, FLOT1, GRIN2C, MCU, AKAP9, GRIN2D, ACTN2, GRIN2B, CAMK2A, CAMK2G, STX11, CAMK2B, ELAVL1

Link: http://www.ncbi.nlm.nih.gov/gene/54407
